Organism: Homo sapiens
Source: miEAA, NPInter mature

microRNAs (1):
- hsa-miR-31-5p

microRNA set: hsa circ 0078710
